Set: Myopia
Species: Homo sapiens
Database: Harmonizome dataset CTD Gene-Disease Associations
Description: A refractive error in which rays of light entering the EYE parallel to the optic axis are brought to a focus in front of the RETINA when accommodation (ACCOMMODATION, OCULAR) is relaxed. This results from an overly curved CORNEA or from the eyeball being too long from front to back. It is also called nearsightedness. (Experimental Factor Ontology, EFO_0003927)
Link: http://ctdbase.org/detail.go?type=disease&acc=MESH:D009216
Set type: disease
Association: gene-disease associations by manual literature curation
Measurement: association by literature curation

Genes (14):
- MYP17 (myopia 17)
- RDH5 (retinol dehydrogenase 5)
- MYP4 (myopia 4 (high grade, autosomal dominant))
- LAMA2 (laminin subunit alpha 2)
- GJD2 (gap junction protein delta 2)
- SIX6 (SIX homeobox 6)
- BMP2 (bone morphogenetic protein 2)
- COL2A1 (collagen type II alpha 1 chain)
- RASGRF1 (Ras protein specific guanine nucleotide releasing factor 1)
- IRX5 (iroquois homeobox 5)
- PRSS56 (serine protease 56)
- COL9A1 (collagen type IX alpha 1 chain)
- GRIA4 (glutamate ionotropic receptor AMPA type subunit 4)
- KCNQ5 (potassium voltage-gated channel subfamily Q member 5)
